Organism: Homo sapiens
Source: Harmonizome dataset NURSA Protein Complexes
Set type: protein complex
Association: protein-protein complex associations by identification of protein in complex recovered using IP-MS
Measurement: protein complex by immuno-precipitation followed by mass spectrometry

Genes (115):
ACTB, ACTBL2, ACTG1, ACTG2, AIMP2, AP3B1, AP3B2, AP3D1, AP3M1, AP3S1, BAG6, BLTP3A, CCAR2, CCT2, CEP170, CIBAR1, CLTC, CLTCL1, CUL2, CUL5, DARS1, DCD, DDB1, DDX20, DDX3Y,
DNM2, EEF1A1, EEF1A2, EEF1B2, EEF1D, EEF1G, EIF2S1, EIF4G1, EPRS1, FAF1, FHL3, FLNA, FTH1, GAPDH, GEMIN4, GEMIN5, GUCY2C, HLTF, HNRNPR, HNRNPU, HSF1, HSP90AA1, HSP90AB1, HSPA1A, HSPA1B,
HSPA1L, HSPA2, HSPA5, HSPA6, HSPA8, HSPB1, IARS1, IQGAP1, IRF2BP1, IRF2BP2, KARS1, KNSTRN, KPNB1, LARS1, LDHA, MAP4, MAP7, MARS1, MPDZ, MTRES1, MYH9, MYL12B, MYL6, N4BP2L2, NDRG1,
NSF, PCBP1, PCBP2, PCDH8, PCMT1, PLOD3, PRDX1, PRDX6, PRKAR2A, RABL6, RARS1, RPL10A, RPL11, S100A7, SMC2, SMN1, SORT1, SPAG9, SQSTM1, ST13, TMOD3, TPM2, TPM3, TRIM21, TUBA1C,
TUBA3E, TUBB, TUBB2A, TUBB3, TUBB4B, TUBB6, UBA52, VARS1, VIM, WASHC2A, WASHC4, WASHC5, WHAMM, YWHAE, ZNF280D

Gene list: BL3030 (ERBB2)
